Compound: Dienochlor
Species: Homo sapiens
Database: DSigDB
Evidence: ChEMBL activity

Targets (1):
- THRB (thyroid hormone receptor beta): Potency 31622.8 nM
